nucleosome array spacer activity
Escherichia coli K-12, Gene Ontology annotations

A histone octamer slider activity that spaces nucleosomes along chromosomal DNA. This activity is involved in assembling chromatin in uniform nucleosome arrays to regulate transcription by RNA polymerases I, II, and III, as well as DNA replication, recombination and repair.

Identifier: GO:0140750
Synonyms: nucleosome array spacing activity
Parent terms: is a histone octamer slider activity
Aspect: molecular function
Evidence codes: IBA biological aspect of ancestor

Genes annotated directly (1):
- rapA (RNA polymerase-binding ATPase and RNAP recycling factor): enables, IBA
